Organism: Mus musculus
Source: miEAA, miRWalk GO mature

microRNAs (5):
mmu-miR-425-5p mmu-miR-758-3p mmu-miR-136-5p mmu-miR-19b-3p mmu-miR-324-3p

microRNA set: GO0071778 winac complex
